# AIB(WBbt:0006813)

Organism: Caenorhabditis elegans
Source: WormEnrichr library Anatomic Associations WormBase 2018
Set type: genes associated with an anatomical structure

Genes (20):
- add-1 (Adducin-related protein 1;Class II aldolase/adducin N-terminal domain-containing protein)
- aptf-1 (Transcription factor aptf-1)
- eat-4 (Major facilitator superfamily (MFS) profile domain-containing protein;putative vesicular glutamate transporter eat-4)
- efn-2 (Ephrin RBD domain-containing protein)
- flp-20 (FMRF-Like Peptide)
- glr-1 (Glutamate receptor 1)
- glr-2 (Glutamate receptor 2)
- hst-6 (Heparan-sulfate 6-O-sulfotransferase)
- inx-1 (Innexin)
- lgc-57 (Glycine receptor subunit beta-type 4)
- mod-1 (Serotonin-gated chloride channel mod-1)
- ncam-1 (NCAM (neural cell adhesion molecule) homolog)
- npr-9 (Galanin-like G-protein coupled receptor npr-9)
- rig-1 (neuRonal IGCAM)
- rig-6 (Contactin rig-6)
- ser-4 (G-protein coupled receptors family 1 profile domain-containing protein)
- snet-1 (Protein snet-1)
- tab-1 (Homeobox domain-containing protein)
- tax-6 (Serine/threonine-protein phosphatase 2B catalytic subunit)
- wrk-1 (Ig-like domain-containing protein)
